glomerulosclerosis
Homo sapiens, Alliance of Genome Resources disease annotations

A glomerulonephritis that is characterized by hardening of the glomerulus in the kidney.

Identifier: DOID:0050851
Parent terms: is a renal fibrosis; is a glomerulonephritis
Child terms with annotated genes: focal segmental glomerulosclerosis (46)
Evidence codes: IDA direct assay; IEA electronic annotation; IMP mutant phenotype

Associated genes (17):
- ACE (angiotensin I converting enzyme): implicated via orthology, IEA based on Ace (Rno)
- AGTR1 (angiotensin II receptor type 1): marker via orthology, IEA based on Agtr1a (Rno)
- AGTR2 (angiotensin II receptor type 2): implicated via orthology, IEA based on Agtr2 (Rno)
- APOE (apolipoprotein E): implicated via orthology, IEA based on Apoe (Rno)
- HBEGF (heparin binding EGF like growth factor): implicated, IDA PMID:16107576
- IL1B (interleukin 1 beta): implicated via orthology, IEA based on Il1b (Rno)
- INF2 (inverted formin 2): implicated via orthology, IEA based on inf2 (Dre)
- MMP1 (matrix metallopeptidase 1): implicated via orthology, IEA based on Mmp1 (Rno)
- MMP9 (matrix metallopeptidase 9): marker via orthology, IEA based on Mmp9 (Rno)
- PLA2G7 (phospholipase A2 group VII): implicated, IMP PMID:16213192
- PLEKHA7 (pleckstrin homology domain containing A7): implicated via orthology, IEA based on Plekha7 (Rno)
- PPARG (peroxisome proliferator activated receptor gamma): implicated via orthology, IEA based on Pparg (Rno)
- RGS2 (regulator of G protein signaling 2): marker via orthology, IEA based on Rgs2 (Rno)
- RNLS (renalase, FAD dependent amine oxidase): marker via orthology, IEA based on Rnls (Rno)
- SERPINE1 (serpin family E member 1): marker via orthology, IEA based on Serpine1 (Rno)
- SHC1 (SHC adaptor protein 1): implicated via orthology, IEA based on Shc1 (Rno)
- SPP1 (secreted phosphoprotein 1): marker via orthology, IEA based on Spp1 (Rno)

Further genes annotated to more specific terms (39):
- ACTN1 (actinin alpha 1)
- ACTN2 (actinin alpha 2)
- ACTN3 (actinin alpha 3)
- ACTN4 (actinin alpha 4)
- ACTR3 (actin related protein 3)
- AGT (angiotensinogen)
- ANGPT2 (angiopoietin 2)
- ANLN (anillin, actin binding protein)
- ANXA5 (annexin A5)
- CASP9 (caspase 9)
- CCL3 (C-C motif chemokine ligand 3)
- CD2AP (CD2 associated protein)
- CMAS (cytidine monophosphate N-acetylneuraminic acid synthetase)
- CRB2 (crumbs cell polarity complex component 2)
- HR (HR lysine demethylase and nuclear receptor corepressor)
- HSPB1 (heat shock protein family B (small) member 1)
- LIPC (lipase C, hepatic type)
- LPL (lipoprotein lipase)
- MIR193A (microRNA 193a)
- MMP2 (matrix metallopeptidase 2)
- MYO1E (myosin IE)
- MYO9A (myosin IXA)
- NPHS2 (NPHS2 stomatin family member, podocin)
- NR3C1 (nuclear receptor subfamily 3 group C member 1)
- PAX2 (paired box 2)
- PIAS1 (protein inhibitor of activated STAT 1)
- PLAUR (plasminogen activator, urokinase receptor)
- PLCE1 (phospholipase C epsilon 1)
- PPP3CA (protein phosphatase 3 catalytic subunit alpha)
- PPP3CB (protein phosphatase 3 catalytic subunit beta)
- RAP1GAP (RAP1 GTPase activating protein)
- SHH (sonic hedgehog signaling molecule)
- SRGAP1 (SLIT-ROBO Rho GTPase activating protein 1)
- TMEM63C (transmembrane protein 63C)
- TNFAIP2 (TNF alpha induced protein 2)
- TRIM8 (tripartite motif containing 8)
- TRPC6 (transient receptor potential cation channel subfamily C member 6)
- VLDLR (very low density lipoprotein receptor)
- VWF (von Willebrand factor)
